Organism: Homo sapiens
Source: Gene Ontology annotations
Aspect: biological process
Evidence codes: IBA biological aspect of ancestor; IDA direct assay; IGI genetic interaction; IMP mutant phenotype; ISS sequence or structural similarity

Genes annotated directly (8):
- FGFBP3 (fibroblast growth factor binding protein 3): acts upstream of or within, IGI with UniProtKB:P15655 PMID:18669637
- PRKD2 (protein kinase D2): involved in, IMP PMID:19001381
- DSTYK (dual serine/threonine and tyrosine protein kinase): involved in, IMP PMID:23862974; IBA
- NPTN (neuroplastin): involved in, ISS
- ITGB1 (integrin subunit beta 1): involved in, IDA (has input FGFR1; occurs in endothelial cell of umbilical vein) PMID:24044949
- MIR146A (microRNA 146a): involved in, IDA (occurs in endothelial cell of umbilical vein) PMID:27121396
- SMOC2 (SPARC related modular calcium binding 2): involved in, IDA PMID:16774925
- NRXN1 (neurexin 1): involved in, IDA (has input FGFR1) PMID:22750515

GO term: positive regulation of fibroblast growth factor receptor signaling pathway
Any process that activates or increases the frequency, rate or extent of fibroblast growth factor receptor signaling pathway activity.
Identifier: GO:0045743
Synonyms: positive regulation of FGF receptor signaling pathway; positive regulation of FGF receptor signalling pathway; positive regulation of FGFR signaling pathway; up regulation of fibroblast growth factor receptor signaling pathway; up-regulation of fibroblast growth factor receptor signaling pathway; upregulation of fibroblast growth factor receptor signaling pathway
Parent terms: is a positive regulation of signal transduction; is a regulation of fibroblast growth factor receptor signaling pathway
Regulates: positively regulates fibroblast growth factor receptor signaling pathway
